Organism: Sus scrofa
Source: Gene Ontology annotations
Aspect: biological process
Evidence codes: IEA electronic annotation

Genes annotated directly: involved in, IEA (5):
- AMBRA1 (autophagy and beclin 1 regulator 1)
- ATG14 (autophagy related 14)
- BECN1 (beclin 1)
- GPS2 (G protein pathway suppressor 2)
- SQSTM1 (sequestosome 1)

GO term: response to mitochondrial depolarisation
Any process that results in a change in state or activity of a cell (in terms of movement, secretion, enzyme production, gene expression, etc.) in response to the depolarization of one or more mitochondria.
Identifier: GO:0098780
Parent terms: is a cellular response to stress
